Organism: Homo sapiens
Source: Rat Genome Database disease ontology annotations
Evidence codes: EXP inferred from experiment; HEP high-throughput expression pattern; IAGP association of genotype and phenotype; ISO sequence orthology

Genes annotated directly (17):
- BAP1 (BRCA1 associated deubiquitinase 1): EXP from CTD PMID:25231345
- BIRC2 (baculoviral IAP repeat containing 2): exacerbates, HEP PMID:31964418
- CDKN1B (cyclin dependent kinase inhibitor 1B): ISO PMID:12036912
- DLST (dihydrolipoamide S-succinyltransferase): IAGP from ClinVar PMID:25741868
- LOC129934333: IAGP from ClinVar PMID:20154675; IAGP from ClinVar PMID:25741868; IAGP from ClinVar PMID:28492532
- LOC130055850: IAGP from ClinVar PMID:28492532
- MAX (MYC associated transcriptional regulator X): IAGP from ClinVar PMID:16199547; IAGP from ClinVar PMID:21685915; IAGP from ClinVar PMID:22452945; 2 more
- NAIP (NLR family apoptosis inhibitory protein): exacerbates, HEP PMID:31964418
- NF1 (neurofibromin 1): IAGP from ClinVar PMID:10712197
- SDHA (succinate dehydrogenase complex flavoprotein subunit A): IAGP from ClinVar PMID:11423010; IAGP from ClinVar PMID:16199547; IAGP from ClinVar PMID:17376234; 5 more
- SDHAF2 (succinate dehydrogenase complex assembly factor 2): IAGP from ClinVar PMID:16199547; IAGP from ClinVar PMID:17576681; IAGP from ClinVar PMID:19628817; 6 more
- SDHB (succinate dehydrogenase complex iron sulfur subunit B): EXP from CTD PMID:19927285; IAGP from ClinVar PMID:11404820; IAGP PMID:11404820; 34 more
- SDHC (succinate dehydrogenase complex subunit C): IAGP PMID:11062460; IAGP from ClinVar PMID:12658451; IAGP from ClinVar PMID:15989954; 7 more
- SDHD (succinate dehydrogenase complex subunit D): EXP from CTD PMID:21318381; IAGP from ClinVar PMID:10657297; IAGP PMID:10657297; 12 more
- SSTR2 (somatostatin receptor 2): EXP from CTD PMID:29163802
- TMEM127 (transmembrane protein 127): IAGP from ClinVar PMID:20154675; IAGP from ClinVar PMID:21156949; IAGP from ClinVar PMID:25741868; 4 more
- VHL (von Hippel-Lindau tumor suppressor): IAGP from ClinVar PMID:12624160

Further genes annotated to more specific terms (63):
AFG3L2, ALS2, APEH, B9D1, C11orf52, CACNA1D, CARTPT, CCDC30, CDC27, CDK5RAP2, CDK5RAP3, COA8, COX15, CSDE1, CSTF1, DDX19A, EIF3E, ENOX2, FEM1B, GANAB, GMPR, HES1, HSP90AA1, IDE, LIPJ,
LOC126861339, MALT1, MIER2, MIR34B, MIR34C, MTM1, NSMCE4A, PCYOX1, PEX3, PHC3, PIK3C2A, PIP4K2B, POU2F1, PRKAR1A, PSME4, PTK6, PTPRD, RARS2, RIOK1, RIOX2, RSRC2, SAMD15, SIRT6, SLC25A11, STK40,
TFR2, TMEM208, TP53BP1, TRIM31, TSGA10, TSGA13, USP9X, VEGFA, VEZT, VSIG4, XPOT, ZMYND11, ZNF37A

Disease: paraganglioma
A pheochromocytoma that arises in extraadrenal sympathetic ganglia.
Identifier: DOID:0050773
Synonyms: CBT1; chemodectoma; chemodectomas; Extra-Adrenal Paraganglioma; Extra-Adrenal Paragangliomas; extra-adrenal sympathetic paraganglioma
Parent terms: is a autosomal dominant disease; is a pheochromocytoma
Child terms with annotated genes: Carney-Stratakis syndrome (7); Carotid Body Tumor (2); Glomus Jugulare Tumor (2); Glomus Tympanicum Tumor (1); Hereditary Paraganglioma-Pheochromocytoma Syndromes (67); Carney Triad (3)
